ETV4 (ETS variant transcription factor 4)
Homo sapiens, ChEA3 tissue library, other lower GI

Content: genes co-expressed with the factor in samples of this tissue

Co-expressed genes (300):
HMGA1, CCND1, DHCR7, AC013262.1, AC090094.1, FAM222A, MAGEB17, ARF3, PKM, ADGRG1, RNF208, RP4-570O12.2, MAGEA2B, ETNK2, HOXB9, SPATS2L, BCL2L1, MYO10, GOT2, WNK4, HMGA1P3, POM121C, KRT8P23, CCER2, POM121,
SPANXB1, KRT18, MTCO3P21, MRPS31P2, AP000619.5, PAK4, GAL3ST2, PVR, ELF4, AC003682.17, KRTAP13-2, OR4N3P, REPIN1, CYP27B1, AE000661.36, RP11-793I11.1, AC007318.5, SOX1, EIF4HP2, IGHG2, RP11-328P23.2, RP11-468N14.4, FOXP4, STYXL2, HES6,
NACC1, SOX14, RP11-321A17.3, PYGB, ERFE, HMGB1P45, CNTNAP3P2, AC012066.1, MIDN, MAGEB2, BPIFB5P, OR7E28P, PRR12, DAMA-236L13.19, CHCHD4P4, LRRC26, KRT8P1, KRT79, LY6G6D, GJB3, BAG6, KMT5A, RP11-1212A22.8, RAP1GAP, FDFT1,
PLA2G3, HNRNPUL1, EEF1GP7, GPRC5A, ATP6V0E2, PRAC1, OR7E37P, N4BP3, SPANXA1, SPANXA2, IGLV5-52, RP11-467H10.1, EPHA2, RECQL4, MRGPRX3, RP11-468N14.10, FGFRL1, UGT2B26P, CES1P2, CEACAM5, CABIN1, RP11-460N20.7, TESK1, IGHV3OR16-10, RP11-1267H10.4,
RP11-281O15.7, AREG, HCFC1, RP11-1137G4.4, SH3BP4, IGHV3OR16-8, USP36, XAGE1B, XAGE1A, FGF17, OR5M6P, IGHV3-60, RP11-813N20.2, RP11-536C10.5, RP11-178C3.1, RPL23AP39, CCNL2P1, RP11-326L17.1, P2RX2, LCE3D, DOCK6, AKR1C1, CACNG7, TPBGL, LL22NC03-24A12.9,
AZGP1, G6PC2, RP11-333E13.4, DYNLT4, SSTR5, IGKV1-13, ENO2, OR4A1P, RBM38, SEPTIN9, RPL21P6, RP4-800G7.1, IGLV6-57, OGDHL, LRRC3, AC103563.4, RP11-248E9.7, GRIN3B, RFX8, SREBF2, CTB-60B18.15, PSMC1P5, APCDD1L, KRTAP4-1, IGHG3,
PCDHA5, ATP6AP1, SOX9, NOMO2, CPNE7, PIGS, AC003989.4, PGM5P4, CPN1, SYNGR3, PLP2, ATP1B1P1, LCE2D, RP11-738O11.12, RP3-455E7.1, UBE2I, IGHG4, ALDOA, NQO1, TATDN2P1, RAB11FIP5, RP4-614C10.5, PFN1, PRSS33, AP000949.1,
NOX1, SPRY4, FURIN, LHFPL7, KHSRP, IGLVI-56, KRT6B, PWWP2B, ATP6V0C, CHPF, RP11-462B18.1, TUBB8P7, RP11-1275J23.3, CYFIP2, TMEM52B, PPP6R1, KRT43P, RP11-361F15.5, RNF43, RP11-460N20.3, SPANXN1, LRRC38, SQSTM1, PCSK9, AP000647.3,
RPS26P24, DKK4, ASCL2, BCR, IGHV3OR16-9, CALCA, TP53I11, RPSAP39, PIK3R2, AP000322.53, CH507-396I9.3, CALM3, ITM2C, SSTR3, PRXL2B, GRIN1, COL13A1, ITGA3, PCMTD1P3, CDCP1, FZD8, DDX43P3, PPIF, GATAD2A, KRT8,
RAB25, AP000721.4, ATP5MF-PTCD1, F2RL2, RP5-1022E24.6, TGFBRAP1, PEDS1-UBE2V1, TRIM8, ZDHHC9, SLC22A20P, TTYH3, RP11-125O5.2, SEMA7A, PPM1G, FGFR1, MT-ND1, KCNN4, OR5D13, YBX1, ATP6V1B1, OR10N1P, SCD, RP11-468N14.6, TULP3P1, AC008753.3,
LGR6, TRIB3, SAMD4B, OR11M1P, PRDM12, CCDC60, AGRN, SPOPL, HHIPL2, AARS1, RP11-56M3.1, PYY, PPP1R1B, QSOX1, PATL1, PROSER1, DAG1, MAP2K3, ARHGEF5, IGKV2-40, RAI1, SPDYE20P, CRYAA, RP11-618I10.2, QDPR,
SPRED2, CTB-50L17.10, ATP5MC1P6, PODXL2, PPP4C, RP11-834C11.12, RAVER1, ADGRB2, RFPL4AP6, DDR1, PPARD, PXN, CAPZB, ACTN1, PRAMENP, RP4-718P11.1, LAMP1, HMGXB3, FAM131C, RP11-247I13.3, THEM6, BCOR, PPP2R5B, PLEKHB1, SLC25A39
